# SJ000147993

Organism: Homo sapiens
Source: DGIdb

Targets (4):
- ALDH1A1 (aldehyde dehydrogenase 1 family member A1): DTC
- HPGD (15-hydroxyprostaglandin dehydrogenase): DTC
- MAPT (microtubule associated protein tau): DTC
- VDR (vitamin D receptor): DTC
